Organism: Homo sapiens
Source: Enrichr library Rummagene signatures
Set type: gene sets mined from supplementary tables of open-access papers
Resource: https://rummagene.com/

Labelled down (308):
ABCC3, ABTB3, ACAD10, ACP5, ADGRE1, ADGRF1, ADTRP, AGMAT, AKAP12, ALDH1L1, ALOX5AP, ANGPT2, ANKRD22, ANXA6, APOBEC3B, APOBEC3D, APOBEC3F, APOBEC3G, APOBEC3H, APOL1, APOL2, APOL3, APOL4, APOL6, ARHGDIB,
ARL14, ASB2, ASB9, ASPH, ATL1, ATP10D, ATP6V0A4, ATP8A2, AXL, B3GNT3, BAIAP3, BDKRB2, BFSP1, BMP1, BRCA2, BRD3, C1QTNF6, C3, CALB2, CAPG, CBX5, CCDC122, CCDC50, CCL5, CCRL2,
CD68, CDA, CDK9, CEACAM1, CEACAM5, CEACAM6, CEACAM7, CENPT, CEP128, CFB, CLIC3, CLSPN, CMTM7, COL13A1, COL4A6, COL6A2, COL8A1, COL9A2, CPA4, CPZ, CSF2, CYB5R2, CYP4F11, CYP4F12, CYP4F2,
DCBLD2, DEFA5, DEFB1, DEFB103A, DEFB103B, DEPP1, DIAPH3, DIO3, DISC1, DKK3, DRC10, DYSF, EBI3, EMP3, ENC1, EPHB6, ETS1, EXT1, FAM13A, FANCM, FBXL13, FCRLB, FERMT3, FGD3, FGF5,
FGL2, FMN1, FOSL1, FOXJ1, FRMD4A, FXYD3, GBP1, GBP2, GBP3, GDF15, GJB5, GLIPR1, GLIPR2, GM2A, GNE, GPR20, GPSM3, GRAMD1B, GSTM3, GTF2IRD2, GTF2IRD2B, GZMB, GZMH, HCAR2, HCAR3,
HKDC1, HLA-DMA, HMGA1, HNMT, HRH1, HSD11B1, HSD17B2, IER5L, IFI27, IFI27L1, IFI27L2, IFIT2, IFIT3, IGFBP5, IGFBP7, IGSF9, IL1RN, IL23A, IL36G, IL4I1, IL7R, INPP4B, ITGA2, JCAD, KIAA0319L,
KIAA1217, KISS1, KRT14, KRT17, KRT33A, KRT86, KYNU, LAMA3, LAMA4, LAT, LOXL2, LPAR5, LRRC38, LTB, MAMDC2, MB, MBNL2, ME3, MEGF6, MGP, MIA, MME, MMP9, MT1X, MT2A,
MTSS1, MUC20, NANOS1, NAV1, NCF2, NDRG2, NFIX, NGEF, NME7, NOSTRIN, NPLOC4, NPPB, NPR1, NRP1, NT5E, NTSR1, OASL, P2RY6, PAPPA, PAPSS2, PCSK9, PDE2A, PDZK1IP1, PHLDA1, PHYHIP,
PIK3R3, PKD1L2, PLAC1, PLAC8, PLAT, PLAU, PLEKHA2, PLPP3, PLSCR4, PLXNA2, POU2F2, PPIL6, PROM2, PRR11, PRSS1, PRSS2, PRSS3, PRSS3P2, PSG1, PSG3, PSG4, PSG6, PSG7, PSG8, PSG9,
PTAFR, PTPRF, PTX3, QPRT, RAB27B, RAC2, RASGRF1, RBP7, REN, RFLNA, RGS3, RHBDL2, ROBO4, RTN4RL1, RTP4, S100A8, S100A9, SAA1, SAA2, SAA4, SACK1A, SAMD3, SCLT1, SERPINA3, SERPINA5,
SERPINB13, SERPINB2, SERPINB7, SERPINE1, SERTAD4, SFN, SH2D2A, SH3TC2, SIGLEC15, SKA3, SLC24A3, SLC37A2, SLX4IP, SMOC1, SMTN, SNAI2, SOX7, SOX9, SPOCD1, STARD13, STING1, STMN3, SUN3, SVEP1, SYT1,
TEDC2, TFPI, TGFBI, THAP2, TICRR, TIMP3, TLR3, TLR5, TM4SF19, TMEM107, TMEM40, TMEM63A, TMEM71, TMEM92, TNF, TOX2, TPCN1, TPM2, TRPV6, TSPAN1, TSPAN2, TTYH1, TUSC3, UBA7, WFDC2,
WNT4, WNT7A, XAF1, XRCC2, ZMIZ2, ZNF143, ZNF697, ZRANB3

Gene set: PMC3029394-pone.0016617.s001.xls-Down-regulated-Table S1 Genes Down-Regulated By SOX2 Over-Expression 0 5-Fold
Study: PMC3029394
